regulation of oxidative phosphorylation
Sus scrofa, Gene Ontology annotations

Any process that modulates the frequency, rate or extent of the chemical reactions and pathways resulting in the phosphorylation of ADP to ATP that accompanies the oxidation of a metabolite through the operation of the respiratory chain. Oxidation of compounds establishes a proton gradient across the membrane, providing the energy for ATP synthesis.

Identifier: GO:0002082
Synonyms: OXPHOS
Parent terms: is a regulation of aerobic respiration
Regulates: regulates oxidative phosphorylation
Child terms with annotated genes: negative regulation of oxidative phosphorylation (4); positive regulation of oxidative phosphorylation (3)
Aspect: biological process
Evidence codes: IEA electronic annotation

Genes annotated directly: involved in, IEA (6):
ABCD1, PINK1, SLC25A33, TEFM, SHMT2, UQCC2

Further genes annotated to more specific terms (7):
RHOA NUPR1 ACTN3 MLXIPL SIRT3 VCP ETFRF1
